autosomal genetic disease
Homo sapiens, DISEASES (Jensen lab), knowledge channel; confidence from 1 to 5

A monogenic disease that has material basis in a mutation on one of the non-sex chromosomes.

Identifier: DOID:0050739
Parent terms: is a monogenic disease
Child terms with annotated genes: familial adenomatous polyposis (2); Weill-Marchesani syndrome (2); Aicardi-Goutieres syndrome (9); autosomal dominant disease (499); autosomal recessive disease (516); Robinow syndrome (8); septooptic dysplasia (4); dopamine transporter deficiency syndrome (1); Gillespie syndrome (1); hypophosphatasia (1); blepharophimosis, ptosis, and epicanthus inversus syndrome (1); McCune Albright syndrome (1); factor XI deficiency (1); familial Mediterranean fever (3)

Genes annotated directly (7):
- ACTB (actin beta): confidence 2, AmyCo | confidence 4, AmyCo
- C3 (complement C3): confidence 4, AmyCo; UniProtKB-KW | confidence 5, MedlinePlus
- C9 (complement C9): confidence 4, AmyCo; UniProtKB-KW | confidence 5, MedlinePlus
- CST3 (cystatin C): confidence 4, AmyCo; UniProtKB-KW | confidence 5, MedlinePlus
- KRT14 (keratin 14): confidence 2, AmyCo | confidence 5, MedlinePlus
- SAA1 (serum amyloid A1): confidence 3, AmyCo | confidence 4, AmyCo | confidence 5, MedlinePlus
- SAA2 (serum amyloid A2): confidence 3, AmyCo | confidence 4, AmyCo

Genes annotated directly: confidence 5, MedlinePlus (714):
LPL, RAD21, FXN, RTEL1, SLC25A22, BMPR1A, TCF4, SI, CFC1, SMAD3, ABCC6, CHRNA4, HCN1, PPP2R5D, LGI1, TGFB1, MC1R, SMARCAL1, USB1, SOX3, MS4A1, TYROBP, hsa-miR-590-5p, MCCC2, GCK,
SLC52A3, RECQL4, BUD23, PLCB1, VKORC1, PAFAH1B1, KRT81, NODAL, AUH, PTEN, SLC26A4, EVC2, GABRB1, NBN, GBE1, NAGA, ADAMTS10, INSR, HADHB, HRAS, ASPA, ZEB2, SLC12A5, TRNT1, PANK2,
LARGE1, SHROOM3, COL10A1, CD19, APTX, MYO7A, ABCC8, XRCC1, PGM3, CYP4F2, DNAH5, HIVEP2, NOG, THAP1, SPINK5, NCF1, PACS1, NSUN5, DNMT1, FKRP, EDN3, NBEAL2, SLC45A2, POGZ, WNT5A,
PKLR, NEUROD1, GRM6, TERC, CYP2C9, CITED2, SMARCE1, SPR, FTL, GDF1, STING1, DVL1, SALL4, TRPV4, BTD, KCNJ2, COL2A1, MYH3, PITX2, YWHAE, EARS2, OCA2, PRKRA, SELENON, CRK,
TGFB2, PNP, PRKAR1A, SLC26A2, STIL, XDH, LMNA, CFHR2, HESX1, PROC, SCN4A, CPAP, FZD6, FOXN1, B4GAT1, TMEM127, SMARCA4, CETP, TWIST1, GTF2IRD2, WDR35, EP300, CLCF1, CERS3, RFC2,
LIPA, KIT, REEP1, NHLRC1, KL, MTTP, KRT6B, AIMP1, TBXAS1, BRAF, TGFB3, TBX1, AGL, SOX11, SERAC1, FOXC1, CRH, LYST, LRP5, CTSD, GABRA1, SUCLA2, ZAP70, SCARB2, GTF2I,
HSD17B3, GNE, ALG12, RUNX2, SOST, NOTCH2, GNPTAB, RAB27A, PHOX2B, SMC1A, CTNS, FKBP6, SALL1, HBA1, APRT, SLC2A1, MUTYH, GMPPA, CHRNB2, ZIC3, SP110, GFAP, SMARCC2, COMT, HNF1A,
ELN, DCAF17, AANAT, SMARCAD1, TSHZ1, ABCA3, COLEC10, GRN, KNG1, SETX, F12, TSC2, NFKB1, ASAH1, CACNA1C, FOXC2, NPRL3, TIMP3, EDNRB, KIF1B, OPA3, USH1C, CASP14, EIF2B5, LIPN,
LEMD3, CPS1, FZD9, RGS9, EIF2B2, CTNNA1, CSTB, FRAS1, DYNC1H1, ATL1, KCNJ11, FOXP2, SLC29A3, SESN1, ARID1A, TNFRSF1A, TPM3, CLDN4, SERPINC1, F7, DKC1, WT1, GHR, FILIP1L, CFHR5,
ANGPTL3, ASPM, SEPTIN9, SLC24A1, EIF2B4, TBL2, GNAS, ELMOD2, SMARCA2, MYCN, SLC24A5, ALOX12B, KRT6C, SOX4, STXBP1, IFT140, CTNND1, CYP7B1, HS3ST6, F9, GTF2IRD1, DICER1, DAG1, DCXR, HOXA13,
USH1G, MLXIPL, FLNA, CLN6, RAF1, TYMP, PPT1, C19orf12, CASR, SLC12A6, DCX, VPS13B, ALMS1, STIM1, DNMT3A, AAAS, SRCAP, KCNT1, SPTLC1, HARS1, TRPM1, CYP11B2, MUC5B, SPRED1, GCH1,
MYH7, RAB3GAP1, POMT2, BCS1L, PEX14, KCNK9, ANK2, HSPB1, ARID1B, SUOX, RMRP, TEK, ALDH3A2, SMARCB1, TBC1D20, KCNJ5, SFTPC, ABCG5, NGF, FTCD, CD81, TOLLIP, ACVRL1, CCN6, CLCNKB,
DPY19L2, XPC, HPSE2, IGHMBP2, ABHD11, EMG1, COL8A1, SPART, LBR, ACAD9, TINF2, PEX11B, CUL7, PIK3R5, TPM2, PTPN11, AARS1, FGFR1, F2, POLG, MICAL1, TMEM270, FKTN, TH, FLNB,
ITPA, GRIP1, NAGS, TK2, TYRP1, CLDN3, EPG5, HNF1B, RYR1, CLN3, TRIM50, ABCA12, BRAT1, RSPO4, NGLY1, TNFRSF13B, NIPAL4, ENG, SETBP1, MASP1, ATM, NPRL2, SOX9, MAP2K1, RAB3GAP2,
ROR2, WASHC5, WWOX, ACAT1, POMT1, TNFRSF10A, PNKP, PRICKLE1, GFM1, TREM2, PCNT, CIB2, FGG, TRPS1, POLR1D, NXN, TBX5, SCN2A, VPS13A, CRELD1, GALNT3, ALG3, SLC25A20, PLCG2, TBC1D24,
CYLD, CACNA1S, ATP1A3, BICD2, OBSL1, NSD1, STN1, NOTCH3, FOXH1, TECPR2, CLN8, PCSK9, ZNF341, FBN2, TFAP2A, SMAD2, CP, GNPTG, SOX10, GATA4, SLC19A2, ANGPT1, PCDH15, HLA-DRB1, MAST1,
ICOS, DSG4, PAX2, CSF1R, GATM, CR2, ADNP, CDK5RAP2, CAV3, KLF11, PIK3R1, MPV17, ASXL1, MED12, ITGB4, ZFYVE26, SIL1, NKX2-5, ABCB7, IFT122, SDHB, FA2H, SFTPA1, SLC6A3, UBE3B,
ACTA1, TUBB2B, PMM2, APPL1, SPG7, NF2, DGUOK, KRT17, ABAT, MAP2, PIGA, EIF2B3, SDHA, TWNK, LPAR6, B3GALNT2, FOXL2, TGM5, SLITRK6, KANSL1, CFHR3, PNPLA6, PFKM, FBN1, STX1A,
VHL, PEX26, FBXL4, TNFRSF11B, NF1, RNASET2, PNPLA1, FGF23, PYGL, TTN, LZTR1, DOLK, LAT2, PNKD, COL11A2, SDHD, INS, ACOX1, LRBA, WRN, POR, IL21, GPR179, MAPT, PRRT2,
ANO5, CREBBP, SFTPA2, GDF2, GGCX, TYR, IVD, IFT43, LARS2, PIK3CD, CEP152, TGM1, GPC4, PEX13, AHDC1, WHRN, U7, F13B, LHCGR, LMX1B, CLN5, SLC52A2, CA12, KCNB1, MCPH1,
EZH2, DPP9, RAB18, STAC3, DCT, COL4A1, COLEC11, LORICRIN, MT-TS1, QARS1, DNAJC19, DSP, PEX3, COG4, DDX11, MYO5A, SPG11, CHD2, LIPH, ACVR1, STX3, POLR3B, PRKCD, PSMB8, PAX3,
PLEC, ANTXR2, GP6, HNF4A, SMOC1, ABCG8, TUBA1A, LAMA2, ALDH7A1, CLIP2, LRIT3, MYO5B, DSPP, FRK, PLA2G6, PEX19, EVC, ACSF3, SOX2, ERCC1, AADAC, HADHA, COG5, POMGNT2, PEX6,
GARS1, APC, DNAJC5, ITGA6, GAA, WDR62, ARID2, TERT, F13A1, WNT4, PGAP2, DVL3, FREM2, NAT10, TNFRSF13C, F5, KCNA1, FH, RET, DPF2, CEL, MCCC1, POMK, PAX4, CHRNA2,
DHODH, SACS, GLI3, NLRP3, PEPD, CABP4, ALPL, COMP, ESCO2, LEFTY2, SLC12A3, RBM8A, ABCA1, ATP11A, CDH1, DPYS, RNF216, IRF6, AURKC, APOB, VPS37D, BEST1, SH3BP2, CLPP, METTL27,
ATRX, NFIX, MIR17HG, PLG, MICA, EIF4H, MMP21, FOLR1, STAT3, KRT86, KCNQ2, SERPING1, GCDH, DDB2, LHX1, SCN9A, HSPB3, GJB2, LRMDA, KNL1, IKZF1, SYNGAP1, KRT16, DCTN1, KRT6A,
LEP, GABRB3, UVSSA, DNAI1, FBXO38, BLM, KRT83, DNAJC30, LRP2, FAM13A, HBA2, DEPDC5, SYNE1, MYOF, KAT6B, PIGV, PARN, MOCOS, PEX1, CLPB, SUMF1, MLPH, CDKL5, F11, RXYLT1,
KARS1, ATP2C1, HSPB8, OTULIN, SCN1A, BEST2, EFTUD2, CFHR4, PEX16, FRMD7, RELN, CCDC8, NOD2, BLK, F10, FZD2, EPM2A, CFTR, POLR1C, TLR3, TGFBR1, ACVR2B, RRM2B, PDX1, EIF2B1,
LIPC, RAC3, NFKB2, MEFV, GJB6, CALR, SCN8A, SMAD4, CFAP53, SLC46A1, TCOF1, RGS9BP, POLR3A, CRLF1, POMGNT1, KCTD1, LMNB1, SERPINI1, CFHR1, GNA11, PIGO, MITF, AKAP13, TRAPPC11, HSD17B4,
PYGM, CRPPA, CYP4F22, HARS2, DNAH11, MFSD8, ALOXE3, TSC1, FMO3, FGB, ATN1, GJC2, OTX2, TP63

Genes annotated directly: confidence 5, MedlinePlus | confidence 4, UniProtKB-KW (110):
- ELOVL4 (ELOVL fatty acid elongase 4)
- CLRN1 (clarin 1)
- HEXA (hexosaminidase subunit alpha)
- EPCAM (epithelial cell adhesion molecule)
- BBS2 (Bardet-Biedl syndrome 2)
- FBLN5 (fibulin 5)
- AP3B1 (adaptor related protein complex 3 subunit beta 1)
- CDH23 (cadherin related 23)
- INVS (inversin)
- PEX2 (peroxisomal biogenesis factor 2)
- TMEM67 (transmembrane protein 67)
- ABCA4 (ATP binding cassette subfamily A member 4)
- RNASEH2B (ribonuclease H2 subunit B)
- BBS9 (Bardet-Biedl syndrome 9)
- ADGRV1 (adhesion G protein-coupled receptor V1)
- MLH1 (mutL homolog 1)
- SDCCAG8 (SHH signaling and ciliogenesis regulator SDCCAG8)
- CEP83 (centrosomal protein 83)
- LSM11 (LSM11, U7 small nuclear RNA associated)
- MSH6 (mutS homolog 6)
- HMCN1 (hemicentin 1)
- CFH (complement factor H)
- ARL6 (ARF like GTPase 6)
- FGFR3 (fibroblast growth factor receptor 3)
- HPS1 (HPS1 biogenesis of lysosomal organelles complex 3 subunit 1)
- ZNF423 (zinc finger protein 423)
- CFI (complement factor I)
- AGPS (alkylglycerone phosphate synthase)
- ADAR (adenosine deaminase RNA specific)
- AGPAT2 (1-acylglycerol-3-phosphate O-acyltransferase 2)
- FGFR2 (fibroblast growth factor receptor 2)
- PEX5 (peroxisomal biogenesis factor 5)
- CX3CR1 (C-X3-C motif chemokine receptor 1)
- BCL7B (BAF chromatin remodeling complex subunit BCL7B)
- HPS3 (HPS3 biogenesis of lysosomal organelles complex 2 subunit 1)
- GP9 (glycoprotein IX platelet)
- ERCC3 (ERCC excision repair 3, TFIIH core complex helicase subunit)
- ERCC5 (ERCC excision repair 5, endonuclease)
- GM2A (ganglioside GM2 activator)
- MSH2 (mutS homolog 2)
- SNAI2 (snail family transcriptional repressor 2)
- MKKS (MKKS centrosomal shuttling protein)
- HPS4 (HPS4 biogenesis of lysosomal organelles complex 3 subunit 2)
- NOP56 (NOP56 ribonucleoprotein)
- BSCL2 (BSCL2 lipid droplet biogenesis associated, seipin)
- BBS4 (Bardet-Biedl syndrome 4)
- USH2A (usherin)
- EXT2 (exostosin glycosyltransferase 2)
- C2 (complement C2)
- HPS5 (HPS5 biogenesis of lysosomal organelles complex 2 subunit 2)
- PEX7 (peroxisomal biogenesis factor 7)
- NEK8 (NIMA related kinase 8)
- TGFBR2 (transforming growth factor beta receptor 2)
- TRIM32 (tripartite motif containing 32)
- ATXN1 (ataxin 1)
- GLIS2 (GLIS family zinc finger 2)
- EXT1 (exostosin glycosyltransferase 1)
- POLH (DNA polymerase eta)
- IQCB1 (IQ motif containing B1)
- BLOC1S6 (biogenesis of lysosomal organelles complex 1 subunit 6)
- PEX10 (peroxisomal biogenesis factor 10)
- BBS5 (Bardet-Biedl syndrome 5)
- CFB (complement factor B)
- WDR19 (WD repeat domain 19)
- NPHP1 (nephrocystin 1)
- GNPAT (glyceronephosphate O-acyltransferase)
- BBS1 (Bardet-Biedl syndrome 1)
- BLOC1S3 (biogenesis of lysosomal organelles complex 1 subunit 3)
- GLB1 (galactosidase beta 1)
- DTNBP1 (dystrobrevin binding protein 1)
- BBS10 (Bardet-Biedl syndrome 10)
- ARMS2 (age-related maculopathy susceptibility 2)
- PEX12 (peroxisomal biogenesis factor 12)
- ATXN3 (ataxin 3)
- MKS1 (MKS transition zone complex subunit 1)
- NPHP3 (nephrocystin 3)
- CHEK2 (checkpoint kinase 2)
- RNASEH2A (ribonuclease H2 subunit A)
- TTC8 (tetratricopeptide repeat domain 8)
- ERCC8 (ERCC excision repair 8, CSA ubiquitin ligase complex subunit)
- HPS6 (HPS6 biogenesis of lysosomal organelles complex 2 subunit 3)
- TTC21B (tetratricopeptide repeat domain 21B)
- RNASEH2C (ribonuclease H2 subunit C)
- ATXN2 (ataxin 2)
- ERCC6 (ERCC excision repair 6, chromatin remodeling factor)
- BBS12 (Bardet-Biedl syndrome 12)
- BBS7 (Bardet-Biedl syndrome 7)
- CEP164 (centrosomal protein 164)
- NPHP4 (nephrocystin 4)
- ERCC2 (ERCC excision repair 2, TFIIH core complex helicase subunit)
- TP53 (tumor protein p53)
- SAMHD1 (SAM and HD domain containing deoxynucleoside triphosphate triphosphohydrolase 1)
- CAVIN1 (caveolae associated protein 1)
- PMP22 (peripheral myelin protein 22)
- HEXB (hexosaminidase subunit beta)
- XPA (XPA, DNA damage recognition and repair factor)
- BAZ1B (bromodomain adjacent to zinc finger domain 1B)
- LIMK1 (LIM domain kinase 1)
- ITPR1 (inositol 1,4,5-trisphosphate receptor type 1)
- ANKS6 (ankyrin repeat and sterile alpha motif domain containing 6)
- ERCC4 (ERCC excision repair 4, endonuclease catalytic subunit)
- PMS2 (PMS1 homolog 2, mismatch repair system component)
- CAV1 (caveolin 1)
- IFIH1 (interferon induced with helicase C domain 1)
- CEP290 (centrosomal protein 290)
- CACNA1A (calcium voltage-gated channel subunit alpha1 A)
- HTRA1 (HtrA serine peptidase 1)
- GP1BA (glycoprotein Ib platelet subunit alpha)
- TREX1 (three prime repair exonuclease 1)
- GP1BB (glycoprotein Ib platelet subunit beta)

Genes annotated directly: confidence 4, UniProtKB-KW (64):
- PLD3 (phospholipase D family member 3)
- ATXN7-2
- BBIP1 (BBSome interacting protein 1)
- SLC41A1 (solute carrier family 41 member 1)
- IFT54 (intraflagellar transport 54)
- MAPKBP1 (mitogen-activated protein kinase binding protein 1)
- THAP11 (THAP domain containing 11)
- IFT27 (intraflagellar transport 27)
- ATXN10 (ataxin 10)
- ZFHX3 (zinc finger homeobox 3)
- PSAP (prosaposin)
- PRKCG (protein kinase C gamma)
- AFG3L2 (AFG3 like matrix AAA peptidase subunit 2)
- PUM1 (pumilio RNA binding family member 1)
- WDPCP (WD repeat containing planar cell polarity effector)
- FGF10 (fibroblast growth factor 10)
- BLOC1S5 (biogenesis of lysosomal organelles complex 1 subunit 5)
- TDP2 (tyrosyl-DNA phosphodiesterase 2)
- CCDC88C (coiled-coil and HOOK domain protein 88C)
- CFAP418 (cilia and flagella associated protein 418)
- FGF14 (fibroblast growth factor 14)
- GJB1 (gap junction protein beta 1)
- CCDC28B (coiled-coil domain containing 28B)
- GRM1 (glutamate metabotropic receptor 1)
- IFT172 (intraflagellar transport 172)
- TBP (TATA-box binding protein)
- TPP1 (tripeptidyl peptidase 1)
- SCYL1 (SCY1 like pseudokinase 1)
- TRPC3 (transient receptor potential cation channel subfamily C member 3)
- DAB1 (DAB adaptor protein 1)
- STUB1 (STIP1 homology and U-box containing protein 1)
- IFT74 (intraflagellar transport 74)
- ELOVL5 (ELOVL fatty acid elongase 5)
- TGM6 (transglutaminase 6)
- DAGLA (diacylglycerol lipase alpha)
- PMS1 (PMS1 homolog 1, mismatch repair system component)
- CDKN2A (cyclin dependent kinase inhibitor 2A)
- SNX14 (sorting nexin 14)
- KCNJ6 (potassium inwardly rectifying channel subfamily J member 6)
- XPNPEP3 (X-prolyl aminopeptidase 3)
- MME (membrane metalloendopeptidase)
- PPP2R2B (protein phosphatase 2 regulatory subunit Bbeta)
- TTBK2 (tau tubulin kinase 2)
- BEAN1 (brain expressed associated with NEDD4 1)
- RAX2 (retina and anterior neural fold homeobox 2)
- AP3D1 (adaptor related protein complex 3 subunit delta 1)
- DCDC2 (doublecortin domain containing 2)
- LZTFL1 (leucine zipper transcription factor like 1)
- VPS41 (VPS41 subunit of HOPS complex)
- CACNA1G (calcium voltage-gated channel subunit alpha1 G)
- ATXN7 (ataxin 7)
- UMOD (uromodulin)
- EGR2 (early growth response 2)
- KIF7 (kinesin family member 7)
- PCYT1A (phosphate cytidylyltransferase 1A, choline)
- KCND3 (potassium voltage-gated channel subfamily D member 3)
- TMEM240 (transmembrane protein 240)
- PRX (periaxin)
- TLR4 (toll like receptor 4)
- EEF2 (eukaryotic translation elongation factor 2)
- FAT2 (FAT atypical cadherin 2)
- KCNC3 (potassium voltage-gated channel subfamily C member 3)
- MLH3 (mutL homolog 3)
- PNPT1 (polyribonucleotide nucleotidyltransferase 1)

Genes annotated directly: confidence 4, AmyCo (26):
ACTA2 CDSN DCD B2M APCS LTF SERPINA3 APOC2 CLU SDC2 AZGP1 SERPINA1 ALB SDC1 LACRT APOC3 EEF1A1 APOA2 LECT2 HBZ APOA1 GPC1 APOA4 AGRN LYZ
SDC3

Genes annotated directly: confidence 4, AmyCo | confidence 5, MedlinePlus (9):
- APOE (apolipoprotein E)
- APP (amyloid beta precursor protein)
- FGA (fibrinogen alpha chain)
- GSN (gelsolin)
- HBB (hemoglobin subunit beta)
- HSPG2 (heparan sulfate proteoglycan 2)
- ITM2B (integral membrane protein 2B)
- TGFBI (transforming growth factor beta induced)
- TTR (transthyretin)

Genes annotated directly: confidence 2, AmyCo (4):
KRT1, LGALS7, ACTG1, KRT5

Further genes annotated to more specific terms (30):
PHF21A, ABHD5, RAPSN, CHRND, WNK1, SLURP1, ALX4, SDHC, TTPA, AMT, TNNI2, GLDC, MYBPC1, WWP1, RETREG1, CHRNA1, SEC23B, SIX1, UBA1, KLLN, TPMT, CHRNG, NSDHL, ELP1, EYA1,
KIF1A, SIX5, PIK3CA, TNNT3, AKT1
